Organism: Homo sapiens
Source: miEAA, GO Annotations indirect mature

microRNAs (177):
hsa-let-7b-3p, hsa-miR-642a-5p, hsa-miR-122-5p, hsa-miR-4698, hsa-miR-6744-3p, hsa-miR-5689, hsa-miR-708-5p, hsa-miR-4469, hsa-miR-3613-3p, hsa-miR-4779, hsa-miR-6891-3p, hsa-miR-6501-3p, hsa-miR-1266-3p, hsa-miR-196a-3p, hsa-miR-6794-3p, hsa-miR-765, hsa-miR-652-3p, hsa-let-7a-5p, hsa-miR-376c-3p, hsa-miR-4739, hsa-miR-373-5p, hsa-miR-135b-5p, hsa-miR-518c-3p, hsa-miR-18a-5p, hsa-miR-199a-5p,
hsa-miR-145-3p, hsa-miR-3121-3p, hsa-miR-3153, hsa-miR-484, hsa-miR-7-5p, hsa-miR-193b-3p, hsa-miR-195-5p, hsa-miR-20a-5p, hsa-miR-505-3p, hsa-miR-3609, hsa-miR-495-5p, hsa-miR-192-3p, hsa-miR-1267, hsa-miR-4290, hsa-miR-1185-1-3p, hsa-miR-98-3p, hsa-miR-548av-3p, hsa-miR-518d-3p, hsa-miR-6501-5p, hsa-miR-4666a-3p, hsa-miR-188-5p, hsa-miR-147a, hsa-miR-155-5p, hsa-miR-676-5p, hsa-miR-92b-3p,
hsa-miR-106a-3p, hsa-miR-125a-5p, hsa-miR-329-3p, hsa-miR-3680-3p, hsa-miR-7152-5p, hsa-miR-503-3p, hsa-miR-324-5p, hsa-miR-3682-5p, hsa-miR-518a-3p, hsa-miR-106a-5p, hsa-miR-491-5p, hsa-miR-4699-3p, hsa-miR-18a-3p, hsa-miR-27b-3p, hsa-miR-6837-3p, hsa-miR-374a-3p, hsa-miR-203a-3p, hsa-miR-1185-2-3p, hsa-miR-486-5p, hsa-miR-3120-5p, hsa-miR-944, hsa-miR-132-3p, hsa-miR-4502, hsa-miR-541-5p, hsa-miR-362-3p,
hsa-miR-342-3p, hsa-miR-181a-5p, hsa-miR-7106-5p, hsa-miR-518b, hsa-let-7a-3p, hsa-miR-6739-5p, hsa-miR-424-5p, hsa-miR-16-5p, hsa-miR-106b-5p, hsa-miR-548ah-5p, hsa-miR-23a-3p, hsa-miR-335-5p, hsa-miR-300, hsa-miR-5089-3p, hsa-miR-6840-3p, hsa-miR-7113-5p, hsa-let-7f-2-3p, hsa-miR-361-5p, hsa-miR-6072, hsa-miR-503-5p, hsa-miR-4479, hsa-let-7g-5p, hsa-miR-200b-3p, hsa-miR-15b-5p, hsa-miR-212-3p,
hsa-miR-5680, hsa-miR-412-3p, hsa-miR-4789-5p, hsa-miR-371a-5p, hsa-miR-23b-5p, hsa-miR-128-3p, hsa-miR-1324, hsa-let-7c-5p, hsa-miR-4724-5p, hsa-miR-518f-3p, hsa-miR-205-5p, hsa-miR-148a-3p, hsa-miR-4726-3p, hsa-miR-200a-3p, hsa-miR-182-5p, hsa-miR-4756-5p, hsa-miR-26b-5p, hsa-miR-519d-3p, hsa-miR-2276-5p, hsa-miR-15a-5p, hsa-miR-18b-5p, hsa-miR-616-5p, hsa-miR-1228-3p, hsa-miR-4695-5p, hsa-miR-24-3p,
hsa-miR-376a-5p, hsa-miR-197-3p, hsa-miR-142-5p, hsa-miR-27a-3p, hsa-miR-5702, hsa-miR-4796-3p, hsa-miR-4441, hsa-miR-371b-5p, hsa-miR-590-5p, hsa-miR-145-5p, hsa-miR-381-3p, hsa-miR-497-5p, hsa-miR-4266, hsa-miR-6754-5p, hsa-miR-937-5p, hsa-miR-6888-3p, hsa-miR-4709-3p, hsa-miR-8063, hsa-let-7f-1-3p, hsa-miR-93-5p, hsa-miR-1321, hsa-miR-210-3p, hsa-miR-20b-5p, hsa-miR-8485, hsa-miR-146a-5p,
hsa-miR-2115-3p, hsa-miR-3529-3p, hsa-miR-4757-5p, hsa-miR-17-5p, hsa-miR-6892-3p, hsa-miR-6783-5p, hsa-miR-22-3p, hsa-miR-6733-5p, hsa-miR-376a-3p, hsa-miR-603, hsa-miR-4639-3p, hsa-miR-29b-1-5p, hsa-miR-6764-5p, hsa-miR-1915-3p, hsa-miR-448, hsa-miR-526b-3p, hsa-miR-4270, hsa-miR-323a-3p, hsa-miR-425-5p, hsa-miR-143-3p, hsa-miR-624-3p, hsa-miR-153-3p, hsa-miR-372-5p, hsa-miR-206, hsa-miR-6872-3p,
hsa-miR-548g-3p, hsa-miR-376b-3p

microRNA set: nodal signaling pathway (GO:0038092)
